Organism: Homo sapiens
Source: Harmonizome dataset GO Biological Process Annotations 2023
Set type: biological process
Association: gene-biological process associations from curated gene annotations
Measurement: association by literature curation

Genes (19):
PCBP2, PPM1B, ATG12, DHX9, ITCH, ZMPSTE24, RNF216, HERC5, ILRUN, RNF26, IRGM, IFT54, USP17L2, TRAF3, TNFAIP3, C1QBP, IFNLR1, ELMOD2, ATG5

Set: regulation of defense response to virus
Any process that modulates the frequency, rate or extent of the antiviral response of a cell or organism. (Gene Ontology, GO_0050688)
Link: http://amigo.geneontology.org/amigo/term/GO_0050688
